# response to calcium ion

Organism: Homo sapiens
Source: Harmonizome dataset GO Biological Process Annotations 2023
Set type: biological process
Association: gene-biological process associations from curated gene annotations
Measurement: association by literature curation

Any process that results in a change in state or activity of a cell or an organism (in terms of movement, secretion, enzyme production, gene expression, etc.) as a result of a calcium ion stimulus. (Gene Ontology, GO_0051592)

Genes (107):
- ACER1 (alkaline ceramidase 1)
- ADAM9 (ADAM metallopeptidase domain 9)
- ADCY1 (adenylate cyclase 1)
- ADCY8 (adenylate cyclase 8)
- ADD1 (adducin 1)
- ADGRV1 (adhesion G protein-coupled receptor V1)
- AHCYL1 (adenosylhomocysteinase like 1)
- AKR1C3 (aldo-keto reductase family 1 member C3)
- ALOX15 (arachidonate 15-lipoxygenase)
- ALOX5AP (arachidonate 5-lipoxygenase activating protein)
- ANXA11 (annexin A11)
- AQP3 (aquaporin 3 (Gill blood group))
- BRAF (B-Raf proto-oncogene, serine/threonine kinase)
- CACNA1A (calcium voltage-gated channel subunit alpha1 A)
- CALM1 (calmodulin 1)
- CALM2 (calmodulin 2)
- CALM3 (calmodulin 3)
- CAMK2D (calcium/calmodulin dependent protein kinase II delta)
- CAPN3 (calpain 3)
- CASQ2 (calsequestrin 2)
- CASR (calcium sensing receptor)
- CAV1 (caveolin 1)
- CDKN2AIP (CDKN2A interacting protein)
- CHP2 (calcineurin like EF-hand protein 2)
- CLIC4 (CLIC family member 4)
- CLU (clusterin)
- CPNE1 (copine 1)
- CPNE2 (copine 2)
- CPNE3 (copine 3)
- CPNE4 (copine 4)
- CPNE5 (copine 5)
- CPNE6 (copine 6)
- CPNE7 (copine 7)
- CPNE8 (copine 8)
- CPNE9 (copine family member 9)
- CRHBP (corticotropin releasing hormone binding protein)
- D2HGDH (D-2-hydroxyglutarate dehydrogenase)
- DMTN (dematin actin binding protein)
- DPEP1 (dipeptidase 1)
- ECT2 (epithelial cell transforming 2)
- FGA (fibrinogen alpha chain)
- FGB (fibrinogen beta chain)
- FGG (fibrinogen gamma chain)
- GPLD1 (glycosylphosphatidylinositol specific phospholipase D1)
- GUCA1A (guanylate cyclase activator 1A)
- HOMER1 (homer scaffold protein 1)
- IQGAP1 (IQ motif containing GTPase activating protein 1)
- ITPKA (inositol-trisphosphate 3-kinase A)
- ITPKB (inositol-trisphosphate 3-kinase B)
- ITPKC (inositol-trisphosphate 3-kinase C)
- ITPR3 (inositol 1,4,5-trisphosphate receptor type 3)
- KCNH1 (potassium voltage-gated channel subfamily H member 1)
- KCNIP2 (potassium voltage-gated channel interacting protein 2)
- KCNMA1 (potassium calcium-activated channel subfamily M alpha 1)
- KCNMB1 (potassium calcium-activated channel subfamily M regulatory beta subunit 1)
- KCNMB2 (potassium calcium-activated channel subfamily M regulatory beta subunit 2)
- KCNMB3 (potassium calcium-activated channel subfamily M regulatory beta subunit 3)
- KCNMB4 (potassium calcium-activated channel subfamily M regulatory beta subunit 4)
- LCE1D (late cornified envelope 1D)
- LGMN (legumain)
- MCOLN1 (mucolipin TRP cation channel 1)
- MEF2A (myocyte enhancer factor 2A)
- MEF2C (myocyte enhancer factor 2C)
- NEDD4 (NEDD4 E3 ubiquitin protein ligase)
- NEUROD2 (neuronal differentiation 2)
- NLGN1 (neuroligin 1)
- PDCD6 (programmed cell death 6)
- PEF1 (penta-EF-hand domain containing 1)
- PKD2 (polycystin 2, transient receptor potential cation channel)
- PLCG2 (phospholipase C gamma 2)
- PPIF (peptidylprolyl isomerase F)
- PPP3CA (protein phosphatase 3 catalytic subunit alpha)
- PRKAA1 (protein kinase AMP-activated catalytic subunit alpha 1)
- PRKAA2 (protein kinase AMP-activated catalytic subunit alpha 2)
- RASA4 (RAS p21 protein activator 4)
- RASGRP2 (RAS guanyl releasing protein 2)
- RYR1 (ryanodine receptor 1)
- RYR2 (ryanodine receptor 2)
- RYR3 (ryanodine receptor 3)
- SCN5A (sodium voltage-gated channel alpha subunit 5)
- SEC31A (SEC31 homolog A, COPII component)
- SLC25A12 (solute carrier family 25 member 12)
- SLC25A13 (solute carrier family 25 member 13)
- SLC25A24 (solute carrier family 25 member 24)
- SMPD1 (sphingomyelin phosphodiesterase 1)
- STIM1 (stromal interaction molecule 1)
- SYT1 (synaptotagmin 1)
- SYT10 (synaptotagmin 10)
- SYT11 (synaptotagmin 11)
- SYT13 (synaptotagmin 13)
- SYT15 (synaptotagmin 15)
- SYT17 (synaptotagmin 17)
- SYT2 (synaptotagmin 2)
- SYT3 (synaptotagmin 3)
- SYT4 (synaptotagmin 4)
- SYT5 (synaptotagmin 5)
- SYT6 (synaptotagmin 6)
- SYT7 (synaptotagmin 7)
- SYT8 (synaptotagmin 8)
- SYT9 (synaptotagmin 9)
- THBS1 (thrombospondin 1)
- TNNT2 (troponin T2, cardiac type)
- TRPC1 (transient receptor potential cation channel subfamily C member 1)
- TRPC3 (transient receptor potential cation channel subfamily C member 3)
- TRPV6 (transient receptor potential cation channel subfamily V member 6)
- TTN (titin)
- WNT5A (Wnt family member 5A)

Link: http://amigo.geneontology.org/amigo/term/GO_0051592
